CXXC1 (CXXC finger protein 1)
Homo sapiens, ChEA3 tissue library, liver

Content: genes co-expressed with the factor in samples of this tissue

Co-expressed genes (300):
HDAC10 GGA1 TUBGCP6 GPS1 ATG4B ZNF335 UCKL1 LZTR1 RHOT2 CLASRP PTOV1 E4F1 FBXL6 FASTK TYK2 TAF1C TMEM259 SPOUT1 DHX34 GAK AKAP17A CAPN10 TAFAZZIN YJU2B INTS11
MIB2 DENND4B VPS16 PPIL2 AKAP8L NPEPL1 MEN1 WASH2P SRRT PCED1A TOP3B CC2D1A FAM193B ARHGAP33 DMAP1 PPP1R12C ZFTRAF1 SKIC2 XAB2 WASH6P LEMD2 SLC26A11 CDK5RAP3 AP5Z1 PRR14
SUPT5H GRIPAP1 CLK2 CHKB-CPT1B MBD1 TEPSIN ZNF692 TRMT2A LMF2 MUTYH ZNF76 DCAF15 SH2B1 INPP5E ZNF444 CNOT3 ADCK5 ZBTB48 GGA3 MOGS PTPN23 RBM10 ANKS3 LRCH4 CRTC2
TMEM94 POLRMT ACAP3 GIGYF1 SLC35H1 SLC12A9 IFFO1 RNPEPL1 TELO2 RECQL5 OGFR FAAP100 SGSM3 MUS81 AUP1 PIDD1 DDX51 CHTF18 KMT5C CDK11A PCSK4 TSC2 ZBTB17 BICRA CACTIN
MAN2C1 MAPK8IP3 PLA2G4B MAU2 TRMT1 ZNF276 TJAP1 CSNK1D FBRSL1 B3GAT3 WDR6 MTG1 REXO1 NECAB3 CLCN7 HEXD RFNG KAT2A SH3GL1P3 GLI4 CPSF1 RP11-514P8.6 DUS1L CAPN15 EGLN2
CTBP1 NAT9 ZMIZ2 GTPBP6 PRKCSH ABHD17A AMDHD2 CDK11B PABPN1 MBD3 NISCH ARHGEF1 ATP13A1 RNF31 FO538757.1 RAB11B SNRNP70 PABPC1L ZACN APBA3 TRABD SAFB2 CENPT MED24 ENTPD6
ZDHHC8 WASH3P EGFL8 KIFC2 ASLP1 STX10 AP1G2 ZNF513 RFX1 FCSK FAM50A RGL3 CCDC61 ENGASE KLHL17 TECPR1 FHIP2B RGS14 SART1 PLA2G6 CROCC ATAD3B EME2 BRAT1 GBA2
ARFRP1 PLXNB1 CYBC1 USP20 EIF3G WRAP73 PQBP1 TRAPPC14 DNAJB2 OTUD5 HSF1 PPP2R3B STK11IP BRF1 CCDC154 AAAS MIIP TMEM175 ARVCF CLSTN3 SF3A2 PRKD2 TBCD DDRGK1 NRBP2
DUS3L PHLDB3 ANO8 SCAP DGKZ TBC1D17 SGTA KRI1 NOXA1 KLHDC4 DAZAP1 C1orf35 SLC38A10 INO80E WASH7P ZNF768 IDUA GMPPA RTEL1 ANKZF1 TESK1 VARS2 USP19 LIN37 YJEFN3
SAMD10 FOXP4 NCAPH2 ZNF316 EML3 FKBP8 MAP3K11 SCRIB MSTO1 DGKQ PRKRIP1 NSUN5P1 MED16 TMEM150A SPG7 MEF2B MZF1 PPP6R2 RPS16 TBC1D3L MED25 C1orf159 RBM42 CRIPAK BAG6
SIRT6 FBRS ABCC10 PRPF40B PI4KAP2 CFAP410 DVL3 AKAP8 PLOD3 CAMSAP3 TBL3 MYL5 TCF25 LRSAM1 PACS2 MAP2K7 SMG5 ANAPC2 IRF3 RTEL1-TNFRSF6B TSNARE1 BRICD5 CAPN12 SMPD4 MAP3K10
SSBP4 ATXN2L ZNF707 TRMT61A CPT1B ASB16 SYMPK SUGP1 PUF60 UNK FZR1 METTL3 MXD3 NPIPA1 SLC26A6 ABCA7 MST1 MAEA RING1 DHX16 PPP6R1 ARHGAP4 ZNF384 EDC4 TMUB1
